# TG(18:1(11Z)/20:4(5Z,8Z,11Z,14Z)/20:4(5Z,8Z,11Z,14Z))

Organism: Homo sapiens
Source: Harmonizome dataset HMDB Metabolites of Enzymes
Set type: metabolite
Association: protein-metabolite associations by manual literature curation
Measurement: association by literature curation

Genes (34):
CETP, PNLIPRP2, CPT2, CPT1B, LIPC, MOGAT3, CD36, LIPF, CEL, PNLIP, LPL, MTTP, APOC3, DGAT2, APOA1, CPT1A, PNPLA4, MOGAT2, MGLL, PNLIPRP1, DGAT1, SLC27A1, PLB1, CES1, APOB,
MOGAT1, APOA4, APOE, LIPE, PNPLA3, LIPG, APOA5, LIPA, P4HB

Link: http://www.hmdb.ca/metabolites/HMDB49481
